# 3',5'-nucleotide bisphosphate phosphatase activity

Organism: Drosophila melanogaster
Source: Gene Ontology annotations
Aspect: molecular function
Evidence codes: ISS sequence or structural similarity

Catalysis of the reaction: 3',5'-nucleoside bisphosphate + H20 = 5'-nucleoside monophosphate + phosphate.

Genes annotated directly (1):
- CG15743 (uncharacterized protein): enables, ISS

Identifier: GO:0097657
Parent terms: is a phosphatase activity
